cytoophidium
Drosophila melanogaster, Gene Ontology annotations

A filamentous, membrane-less subcellular structure composed primarily of polymerized metabolic enzymes, most notably cytidine triphosphate synthase (CTPS). Cytoophidia are evolutionarily conserved structures found across archaea, bacteria, and eukaryotes.

Identifier: GO:0097268
Parent terms: is a supramolecular fiber
Aspect: cellular component
Evidence codes: IBA biological aspect of ancestor; IDA direct assay

Genes annotated directly (3):
- Ack (Activated Cdc42 kinase): located in, IDA (part of invertebrate nurse cell) PMID:25223282
- Ctps (CTP synthase): is active in, IBA | located in, IDA PMID:20513629; IDA PMID:23459760; IDA PMID:25223282; IDA PMID:25294943
- P5CS (Delta[1]-pyrroline-5-carboxylate synthase): located in, IDA PMID:32317150
